Organism: Canis lupus familiaris
Source: Gene Ontology annotations
Aspect: cellular component
Evidence codes: IBA biological aspect of ancestor; IEA electronic annotation

Genes annotated directly (3):
- COPB2: part of, IBA; IEA
- DIPK2A (divergent protein kinase domain 2A): part of, IBA; IEA
- TMED3 (transmembrane p24 trafficking protein 3): part of, IBA

Genes annotated directly: part of, IEA (5):
- SCYL1 (SCY1 like pseudokinase 1)
- COPZ1
- COPE
- COPZ2
- ARCN1 (archain 1)

Genes annotated directly: part of, IEA; IBA (4):
- COPA
- COPB1
- COPG1
- COPG2

GO term: COPI vesicle coat
One of two multimeric complexes that forms a membrane vesicle coat. The mammalian COPI subunits are called alpha-, beta-, beta'-, gamma-, delta-, epsilon- and zeta-COP. Vesicles with COPI coats are found associated with Golgi membranes at steady state.
Identifier: GO:0030126
Synonyms: coatomer
Parent terms: is a vesicle coat; part of Golgi apparatus; part of COPI-coated vesicle membrane
